# BL5899 (NIN)

Organism: Homo sapiens
Source: Harmonizome dataset NURSA Protein Complexes
Set type: protein complex
Association: protein-protein complex associations by identification of protein in complex recovered using IP-MS
Measurement: protein complex by immuno-precipitation followed by mass spectrometry

Genes (134):
ACTG1 ACTG2 AFG3L2 ANKHD1-EIF4EBP3 ARID2 BLTP3A C4B CAD CCAR2 CCT6A CCT8 CLTC CNNM3 CPD CSNK1A1 CSNK1A1L CSNK1D CTNNA1 CTNNA2 DCD DDB1 DDX17 DDX3Y DLST DNAJA2
DOCK1 DSG1 DSP DYNC1H1 EEF1A1 EEF1A2 ELMO2 ELMO3 EPRS1 FHL3 FLNA HDAC1 HDAC2 HECTD3 HNRNPK HNRNPM HNRNPR HNRNPU HRNR HSP90AA1 HSP90AB1 HSPA1B HSPA1L HSPA2 HSPA5
HSPA6 HSPA8 HSPA9 HSPB1 IARS1 ISY1 KIF1C KIFC1 LACRT LCN1 LILRB2 LPIN1 LRRC1 LTF LYZ MAD1L1 MATR3 MEF2D MIDEAS MKI67 MYH10 MYH11 MYH14 MYH9 MYO1E
NDRG1 NEK1 NFKBIB NIN NUCLEOLIN NUMA1 OGDH OPHN1 PABPC1 PABPC1L PABPC3 PABPC4 PBRM1 PCBP2 PDXDC1 PLEC PPIE PPP6R2 PRDX1 PRKAR2A PRPF19 PRPH RCN1 RELA ROCK1
RPL11 RPL7 RPS3 RPS4X RUVBL1 RUVBL2 SACK1A SEC13 SEC16A SEPTIN7 SMARCC2 SPACA7 TBC1D20 TOP2A TOP2B TPM3 TPM4 TUBA1C TUBA3E TUBB TUBB2A TUBB3 TUBB4B TUBB6 TUBB7P
U2AF1 UBA52 UBAP2L UBQLN4 VIM WRNIP1 WWC2 XRN2 ZNF830
